Organism: Homo sapiens
Source: Enrichr library Rummagene kinases
Set type: gene sets mined from supplementary tables of open-access papers
Resource: https://rummagene.com/

Genes (97):
SNRPE, EPHX2, IGF2BP3, ENC1, MX2, IGF1, HNRNPA2B1, RUNX1T1, HAPLN1, AKAP9, ANO4, ENPP4, UTP20, MMP17, COL7A1, TMEM119, BCL2L1, KAZALD1, FAM171A2, LEP, RNPEP, MX1, EPHB3, OLFML1, MBNL2,
IGF2BP1, SIPA1L1, N4BP2, LRRC4C, ZNF521, SCN3A, DUSP2, TBC1D1, SFRP2, ITGA3, GSN, ACVR2A, GLYCTK, FRAS1, GPM6B, PSPH, GRB14, TTC14, TGFBR1, SRSF10, ACTG2, ACAN, POSTN, TMED7, DYNC1I1,
PABPN1, TMEM168, TMED7-TICAM2, FZD3, PFKL, ZNF704, TAFA2, ENPP5, TPM2, NHLH1, ANGPT4, IL6, GABRE, GADD45A, RGS20, SCN9A, TCF4, PDE3A, SDK1, TERF1, GLIS1, TSPO, EGFL6, APOB, CD38,
EFS, CRISPLD2, SCRN2, B4GALT6, PCDH9, HOPX, ANK3, ZRANB2, NCKAP5, MAF, LRFN4, IL33R, GPC1, MTUS1, TRIM63, SFRP4, SLCO4C1, AGFG2, LGI4, XRCC1, CYP7B1, SLC16A12

Set: PMC6308911-mmc1.xlsx-ENCODE IR IGH NGH-Unnamed 19 INSR
Study: PMC6308911
